Organism: Rattus norvegicus
Source: miEAA, GO Annotations indirect mature

microRNAs (1):
- rno-miR-1-3p

microRNA set: gap junction channel activity (GO:0005243)
